Organism: Homo sapiens
Source: DisGeNET, all sources
Class: Disease or Syndrome

Score 0.3 or more (3):
NOS3, NECTIN2, NECTIN3

Score 0.1 to 0.3 (3):
FSHB, PPP2R3C, ADCY10

Score below 0.1, mostly text-mined (47):
DPY19L2, AR, AURKC, CRISP2, SEPTIN12, ACHE, ACTB, AFM, AGT, ANXA6, BRDT, CAT, CCNB1, CFTR, COMP, GGT1, HSPA2, IGF2, LCT, OTSC1, SERPINA5, PMS2, PON1, PRM1, PRM2,
NECTIN1, RPS3, RPS23, SNRPN, STAT3, NR2E1, TUBA3C, AKAP4, PTTG1, CTCF, RACGAP1, ROPN1, PERP, L3MBTL2, UBASH3B, FBXO43, MIR328, GGTLC5P, MIR582, GGTLC3, GGT2P, GGTLC4P

Disease: Teratozoospermia
UMLS: C0403824
